GO term: forebrain cell migration
Species: Homo sapiens
Database: Gene Ontology annotations
Description: The orderly movement of a cell from one site to another at least one of which is located in the forebrain.
Identifier: GO:0021885
Parent terms: is a cell migration; part of forebrain development
Child terms with annotated genes: telencephalon cell migration (37); cell migration in diencephalon (1)
Aspect: biological process
Evidence codes: ISS sequence or structural similarity

Genes annotated directly (1):
- TYRO3 (TYRO3 protein tyrosine kinase): involved in, ISS

Further genes annotated to more specific terms (37):
- OGDH (oxoglutarate dehydrogenase)
- DIXDC1 (DIX domain containing 1)
- ROBO1 (roundabout guidance receptor 1)
- DRD2 (dopamine receptor D2)
- FOXB1 (forkhead box B1)
- P2RY12 (purinergic receptor P2Y12)
- LRRK2 (leucine rich repeat kinase 2)
- SUN1 (Sad1 and UNC84 domain containing 1)
- LHX6 (LIM homeobox 6)
- DRD1 (dopamine receptor D1)
- ADAT3 (adenosine deaminase tRNA specific 3)
- EFHC1 (EF-hand domain containing 1)
- FGF13 (fibroblast growth factor 13)
- DAB1 (DAB adaptor protein 1)
- DAB2IP (DAB2 interacting protein)
- SRGAP2 (SLIT-ROBO Rho GTPase activating protein 2)
- SLIT2 (slit guidance ligand 2)
- COL3A1 (collagen type III alpha 1 chain)
- PAFAH1B1 (platelet activating factor acetylhydrolase 1b regulatory subunit 1)
- HTR6 (5-hydroxytryptamine receptor 6)
- CXCL12 (C-X-C motif chemokine ligand 12)
- ADGRG1 (adhesion G protein-coupled receptor G1)
- ADAT2 (adenosine deaminase tRNA specific 2)
- DISC1 (DISC1 scaffold protein)
- ZMIZ1 (zinc finger MIZ-type containing 1)
- ARL13B (ARF like GTPase 13B)
- SRGAP2C (SLIT-ROBO Rho GTPase activating protein 2C)
- RTN4 (reticulon 4)
- LRP8 (LDL receptor related protein 8)
- LAMB1 (laminin subunit beta 1)
- RELN (reelin)
- MBOAT7 (membrane bound acylglycerophosphatidylinositol O-acyltransferase MBOAT7)
- SUN2 (Sad1 and UNC84 domain containing 2)
- CDK5R1 (cyclin dependent kinase 5 regulatory subunit 1)
- PEX13 (peroxisomal biogenesis factor 13)
- NDEL1 (nudE neurodevelopment protein 1 like 1)
- SOCS7 (suppressor of cytokine signaling 7)
